Organism: Xenopus tropicalis
Source: Gene Ontology annotations
Aspect: cellular component
Evidence codes: IBA biological aspect of ancestor; IEA electronic annotation

Genes annotated directly (7):
- adgrb1 (adhesion G protein-coupled receptor B1): located in, IEA
- megf10 (multiple EGF like domains 10): is active in, IBA
- bin2 (bridging integrator 2): colocalizes with, IBA
- dnm1 (dynamin 1): located in, IEA
- dnm2 (dynamin 2): located in, IEA
- arhgap25 (Rho GTPase activating protein 25): is active in, IBA
- rab11fip2 (RAB11 family interacting protein 2 (class I)): is active in, IBA

GO term: phagocytic cup
An invagination of the cell membrane formed by an actin dependent process during phagocytosis. Following internalization it is converted into a phagosome.
Identifier: GO:0001891
Parent terms: is a cellular anatomical structure; part of plasma membrane
